CORUM Protein Complexes
Organism: Homo sapiens
Source: Harmonizome
Proteins participating in complexes by manual literature curation

PCDHA7, PCDHGB2 (Pcdha7-Pcdhgb2 complex; A protein complex that contains the cell adhesion molecules protocadherin-alpha-v7 and protocadherin-gamma-b4, and is involved in the regulation of protein localization to the plasma membrane. (Gene Ontology, GO_0071191))
ELOC, ELOB, VHL (VHL-TCEB1-TCEB2 complex)
VPS26A, VPS29, VPS35 (VPS35-VPS29-VPS26A complex)
MAP2K5, PRKCI, SQSTM1 (MAP2K5-PRKCI-SQSTM1 complex)
CBL, SH3GL3, SH3KBP1 (CIN85-SH3GL3-CBL complex)
MAP3K11, SH3RF1 (POSH-MLK3 complex)
CRK, CRKL, PDGFRA, RAPGEF1 (CRKL-PDGFRA-CRK-RAPGEF1 complex)
FLT4, NRP2 (NRP2-VEGFR3 complex)
DAG1, DMD, DRP2, PRX, UTRN (L-periaxin-Drp2 complex)
PTF1A, TCF12 (PTF1-bHLH complex)
ITGA4, ITGB1, VCAM1 (ITGA4-ITGB1-VCAM1 complex)
BCL2, CALM2, FKBP8 (CALM1-FKBP38-BCL2 complex)
RAD17, RFC2, RFC3, RFC4, RFC5 (RAD17-RFC complex)
SMAD2, SMAD3, SMAD4 (SMAD4-SMAD2-SMAD3 complex)
CHTF18, CHTF8, DSCC1, RFC3 (CTF18-CTF8-DCC1-RFC3 complex)
CHAD, ITGA2, ITGB1 (ITGA2-ITGB1-CHAD complex; A protein complex that consists of an alpha2-beta1 integrin complex bound to the cartilage matrix protein chondroadherin. (Gene Ontology, GO_0071079))
MLST8, MTOR, RPTOR (RAPTOR-mTOR complex)
BLM, TBPL1, TERF2 (BLM-TRF2 complex)
CHUK, ERC1, IKBKB, IKBKG (CHUK-ERC1-IKBKB-IKBKG)
ITGA10, ITGB1 (ITGA10-ITGB1 complex)
CSPG4, GRIA2, GRIP1 (Ng2-Grip1-Glur2 complex)
FOXH1, SMAD2 (SMAD2-FAST1 complex)
MAP3K8, PAPOLA, REL, RELA, TNIP2 (REL-MAP3K8-RELA-TNIP2-PAPOLA complex)
H2AX, MDC1, TP53BP1 (MDC1-H2AFX-TP53BP1 complex)
BCL10, CASP8, CHUK, IKBKB (BCL10-CHUK-BCL10-IKBKB complex)
AGAP1, AP3B1, AP3M1, AP3M2, AP3S2 (Agap11-AP3 complex)
CCND3, CDK4, CDK6 (CyclinD3-CDK4-CDK6 complex)
FOS, JUN, SMAD3, SMAD4 (SMAD3-SMAD4-cJun-cFos complex)
COG5, COG7 (Binary COG subcomplex)
TLE5, TLE3 (Tle3-Aes complex; A transcriptional repressor complex that consists of a heterodimer of the proteins Tle3 (also known as Grg3b) and Aes (Grg5), which are homologs of the Drosophila groucho gene product. (Gene Ontology, GO_0070722))
